Organism: Mus musculus
Source: MSigDB 2026.2.Mm, Mammalian Phenotype Ontology

Members (56):
- Kcna1 (potassium voltage-gated channel, shaker-related subfamily, member 1)
- Rps7 (ribosomal protein S7)
- Mapt (microtubule-associated protein tau)
- Foxg1 (forkhead box G1)
- Bola2 (bolA family member 2)
- Bbs2 (Bardet-Biedl syndrome 2)
- Arl6 (ADP-ribosylation factor-like 6)
- Kptn (kaptin)
- Lrrtm1 (leucine rich repeat transmembrane neuronal 1)
- Cd81 (CD81 antigen)
- Zbtb18 (zinc finger and BTB domain containing 18)
- Clcn3 (chloride channel, voltage-sensitive 3)
- Agtpbp1 (ATP/GTP binding protein 1)
- Hsf2 (heat shock factor 2)
- Mvp (major vault protein)
- Efhc1 (EF-hand domain (C-terminal) containing 1)
- Pacsin1 (protein kinase C and casein kinase substrate in neurons 1)
- Cdk5rap2 (CDK5 regulatory subunit associated protein 2)
- Bbs4 (Bardet-Biedl syndrome 4)
- Eef1d (eukaryotic translation elongation factor 1 delta)
- Kif4 (kinesin family member 4)
- Ube3b (ubiquitin protein ligase E3B)
- Gmnc (geminin coiled-coil domain containing)
- Mkks (McKusick-Kaufman syndrome)
- Ppp1r9b (protein phosphatase 1, regulatory subunit 9B)
- Mir199a-2 (microRNA 199a-2)
- Chd7 (chromodomain helicase DNA binding protein 7)
- Adcy3 (adenylate cyclase 3)
- Tmem67 (transmembrane protein 67)
- Shank3 (SH3 and multiple ankyrin repeat domains 3)
- Tcf4 (transcription factor 4)
- Zbtb20 (zinc finger and BTB domain containing 20)
- Usp14 (ubiquitin specific peptidase 14)
- Arfgef1 (ARF guanine nucleotide exchange factor 1)
- Bbs1 (Bardet-Biedl syndrome 1)
- Kctd13 (potassium channel tetramerisation domain containing 13)
- Iqsec2 (IQ motif and Sec7 domain 2)
- Ncald (neurocalcin delta)
- Mboat7 (membrane bound O-acyltransferase domain containing 7)
- Sox11 (SRY (sex determining region Y)-box 11)
- Immt (inner membrane protein, mitochondrial)
- Trappc9 (trafficking protein particle complex 9)
- Bicd2 (BICD cargo adaptor 2)
- Pdzd8 (PDZ domain containing 8)
- Nr2f1 (nuclear receptor subfamily 2, group F, member 1)
- Slc6a8 (solute carrier family 6 (neurotransmitter transporter, creatine), member 8)
- Cplx2 (complexin 2)
- Bbs7 (Bardet-Biedl syndrome 7)
- Pdcd6ip (programmed cell death 6 interacting protein)
- Akt3 (Akt serine/threonine kinase 3)
- Otx1 (orthodenticle homeobox 1)
- Dyrk1a (dual-specificity tyrosine phosphorylation regulated kinase 1a)
- Zdhhc17 (zinc finger, DHHC domain containing 17)
- Trim67 (tripartite motif-containing 67)
- Ak8 (adenylate kinase 8)
- Bdnf (brain derived neurotrophic factor)

Set: MP_ABNORMAL_HIPPOCAMPUS_SIZE
anomaly in the size of the deep lying structure of the cerebrum involved with memory storage and spatial navigation
Exact source: MP:0008281
